# Mad (Mothers against dpp)

Organism: Drosophila melanogaster
Source: GTRD 18.06
Method: at least one ChIP-seq meta-cluster of the factor in the promoter, -1000 to +100 bp from the transcription start site

Bound genes (2087):
14-3-3zeta 4E-T aay Abcd1 Abcd3 abd-A Abd-B Abl Abp1 abs ac Ac3 Ac78C ACC Acsl Act5C Actn3 Ada2b Adar Adf1 AdipoR Adk2 Afg3l2 AGO1 Agpat3
agt Ak2 Ak6 Akt alc Alg1 Alh alien Alk AlkB alph alpha-Cat alpha-Est1 alpha-Man-IIb alphaSnap alt Ama AMPdeam Amph amrt Ance Ank anne Antp AnxB11
AnxB9 aop ap AP-1mu Apc apolpp Appl Aps apt Arf1 Arf4 Arfrp1 Arl4 Arms Asator Asph ASPP AspRS asrij asRNA:CR43243 asRNA:CR43425 asRNA:CR43426 asRNA:CR43466 asRNA:CR43629 asRNA:CR43809
asRNA:CR43833 asRNA:CR43957 asRNA:CR44351 asRNA:CR44368 asRNA:CR44375 asRNA:CR44592 asRNA:CR44962 asRNA:CR44996 asRNA:CR45135 asRNA:CR45257 asRNA:CR45481 asRNA:CR45612 asRNA:CR45620 asRNA:CR45891 asRNA:CR45895 asRNA:CR46005 asRNA:CR46082 ast AstA-R1 Asx Atf6 Atg1 Atg18a Atg2 Atg3
Atg5 Atg8a atl atos Atox1 ATP8A Atpalpha ATPsynbeta ATPsynC ATPsynO Atx-1 aus Awh Axn axo Axs B-H1 B-H2 B4 B52 bab2 babos ball bam bark
baz bbg bbx bcd bdg beat-Ia beat-IIIc bel Bem46 bero Best1 Bet3 beta'COP beta-Man beta-PheRS betaCOP betaTub56D bi blot BNIP3 bnl boca BOD1 boi bol
bonsai BORCS6 BORCS7 bou bowl brat Brca2 brk Bsg BTBD9 btd Btk btsz Buffy Bug22 bun Bx Bx42 byn c11.1 c12.1 c12.2 C15 ca cact
cad Cad74A Cad87A Cadps Caf1-105 Caf1-180 Calr Cals CaMKII cana CanB Cap-H2 Capr caps car CASK caup cav Cbl CBP Ccdc114 CCT2 CCT8 CD98hc Cdk9
ced-6 Cerk cg CG10011 CG10026 CG10035 CG10177 CG10232 CG10283 CG10286 CG10336 CG10433 CG10445 CG10465 CG10479 CG10512 CG10565 CG10600 CG10602 CG10646 CG10731 CG1074 CG10874 CG10939 CG11050
CG11069 CG11076 CG11109 CG11151 CG11247 CG11360 CG11362 CG1142 CG11444 CG11601 CG11608 CG11655 CG11658 CG11714 CG11777 CG11779 CG11791 CG11882 CG11964 CG12010 CG12054 CG12065 CG12081 CG12093 CG12112
CG12159 CG12236 CG1227 CG12395 CG12420 CG12608 CG12617 CG12744 CG12849 CG12851 CG12895 CG12974 CG12986 CG13029 CG13077 CG13096 CG13185 CG13192 CG13287 CG13293 CG13295 CG13300 CG13339 CG13365 CG13380
CG13430 CG1344 CG13465 CG13484 CG13501 CG13531 CG1354 CG13609 CG13689 CG13707 CG13894 CG13896 CG13917 CG13949 CG13970 CG14036 CG14104 CG14135 CG1416 CG14301 CG14321 CG14322 CG14339 CG14400 CG14408
CG14411 CG14414 CG14464 CG14505 CG14641 CG14645 CG14647 CG14710 CG14762 CG14795 CG14891 CG14903 CG1492 CG14937 CG14965 CG14968 CG14971 CG15012 CG15019 CG1504 CG15120 CG15160 CG15201 CG15386 CG15390
CG15445 CG15480 CG15528 CG15533 CG15536 CG15561 CG15625 CG15628 CG15715 CG15747 CG15876 CG1607 CG1648 CG1677 CG16779 CG16813 CG16815 CG16903 CG17065 CG17328 CG17486 CG17490 CG17528 CG17544 CG17625
CG17660 CG17683 CG17724 CG17746 CG17883 CG18081 CG1812 CG18132 CG18343 CG18528 CG18659 CG18661 CG18766 CG18809 CG1998 CG2017 CG2059 CG2082 CG2162 CG2201 CG2218 CG2246 CG2310 CG2519 CG2790
CG2852 CG2865 CG2875 CG2921 CG2924 CG2991 CG2993 CG30015 CG30020 CG3009 CG30159 CG30289 CG30349 CG3036 CG3038 CG30380 CG3040 CG30428 CG30431 CG3061 CG3085 CG3097 CG31021 CG31038 CG3104
CG31041 CG31125 CG31141 CG31211 CG31279 CG31522 CG31626 CG31637 CG31650 CG31798 CG31809 CG31875 CG31928 CG31998 CG3216 CG32301 CG32369 CG32409 CG32486 CG32700 CG32772 CG32812 CG32982 CG33111 CG33116
CG33144 CG33155 CG33169 CG33170 CG33177 CG33217 CG33228 CG33325 CG3337 CG33465 CG3358 CG33672 CG3386 CG33932 CG33995 CG34015 CG3402 CG34033 CG34054 CG3407 CG34126 CG34133 CG34164 CG34231 CG34253
CG34288 CG34308 CG34345 CG34353 CG34376 CG3609 CG3626 CG3638 CG3651 CG3662 CG3698 CG3726 CG3764 CG3808 CG3829 CG3847 CG3862 CG3909 CG3918 CG3919 CG40045 CG40228 CG4042 CG41099 CG41128
CG4174 CG42268 CG42307 CG42340 CG42371 CG4238 CG4239 CG42553 CG42568 CG42613 CG42637 CG42663 CG42680 CG42724 CG42747 CG42748 CG42788 CG42806 CG42851 CG4293 CG4294 CG4313 CG43293 CG43367 CG43394
CG4360 CG43658 CG43736 CG43739 CG43759 CG43844 CG43954 CG43980 CG44000 CG44001 CG44286 CG44290 CG44838 CG45049 CG45075 CG45085 CG45086 CG45087 CG45092 CG45218 CG45263 CG4570 CG4598 CG4612 CG46244
CG46307 CG46311 CG4702 CG4766 CG4806 CG4860 CG4927 CG4949 CG4970 CG4972 CG5056 CG5087 CG5149 CG5180 CG5196 CG5273 CG5292 CG5439 CG5493 CG5510 CG5674 CG5676 CG5715 CG5721 CG5776
CG5823 CG5885 CG5953 CG6023 CG6040 CG6051 CG6073 CG6094 CG6254 CG6310 CG6345 CG6398 CG6424 CG6428 CG6465 CG6470 CG6479 CG6497 CG6550 CG6592 CG6610 CG6621 CG6650 CG6685 CG6693
CG6695 CG6700 CG6707 CG6788 CG6833 CG6966 CG6983 CG7029 CG7120 CG7149 CG7227 CG7379 CG7430 CG7546 CG7565 CG7655 CG7656 CG7692 CG7707 CG7744 CG7824 CG7841 CG7881 CG7987 CG8026
CG8066 CG8132 CG8173 CG8176 CG8187 CG8191 CG8192 CG8230 CG8249 CG8298 CG8414 CG8468 CG8483 CG8520 CG8617 CG8635 CG8671 CG8765 CG8788 CG8814 CG8833 CG8834 CG8861 CG8892 CG8929
CG9030 CG9168 CG9171 CG9175 CG9302 CG9304 CG9328 CG9331 CG9344 CG9380 CG9577 CG9626 CG9674 CG9727 CG9752 CG9776 CG9849 CG9853 CG9902 CG9919 CG9988 CG9992 Chchd2 Chchd3 Chd1
CheA84a CheB93b chic chico chk chn chrb ci CIAPIN1 cib cic cindr Cip4 CkIalpha CkIIalpha CkIIalpha-i3 CkIIbeta Cks30A Clamp Claspin Clic CLIP-190 Cln7 ClpP cmet
CNBP cnc cno Cnx99A comm comm2 Con cora Corp Cortactin corto COX5B COX6B COX7AL2 cpa Cpr Cpsf160 CR43142 CR43158 CR43361 CR45716 crb CrebB CREG Crk
croc crol crp Crtc CSN6 csw ct cta Ctl2 ctp ctrip CtsB CtsL4 cuff Cul1 cv cv-2 cwo CycA CycB3 CycC CycE CycH CycT Cyfip
CYLD Cyp1 Cyp18a1 cyp33 Cys Cyt-b5 D19B D2hgdh da DAAM dachs daed dan danr dap Dap160 Dbp80 dbr dco Def Dek Delta Den1 Dfd Dg
dgo Dh44 Dhc36C Dhc62B Dhc64C Dhdds Dhpr Diap1 dib Dic1 Diedel Dis3 disco-r Dlg5 Dll dlp dmpd dmt Dmtn DnaJ-1 DnaJ-60 DnaJ-H dnc dnk dock
dod Dok Dp Dp1 DPCoAC Dph4 Dpit47 Dpm3 dpn dpp dpr18 dpy Drat dre4 Drep2 drm Droj2 Dronc Drp1 drpr Drsl6 Dscam1 dtn Dtwd2 Dyrk2
Dyrk3 Dys dysf E(bx) e(r) E(spl)m7-HLH E(spl)malpha-BFM e(y)3 E2f1 Eaf Eaf6 eag eas ebd1 ec EcR edl EDTP eEF1alpha1 eEF1delta eEF2 eEF5 eff Egfr Eglp4
egr Ehbp1 eIF1 eIF2A eIF2Bepsilon eIF2Bgamma eIF3a eIF3b eIF3d1 eIF4B eIF4E1 eIF4G2 eIF4H1 eIF6 Eip93F Ekar Elba2 Elp2 Elp6 emb emc EMC5 emp ems en
ena endos Ephrin Ercc1 erm Ero1L ERR esc esn Esp Exo84 ey eya eyg fal Fam92 fand Fas1 Fas2 fax FBgn0003888 FBgn0015393 FBgn0022772 FBgn0025683 FBgn0027885
FBgn0028974 FBgn0028993 FBgn0029082 FBgn0033465 FBgn0035707 FBgn0037636 FBgn0037645 FBgn0038421 FBgn0039959 FBgn0058178 FBgn0082953 FBgn0259234 FBgn0259700 FBgn0259979 FBgn0260441 FBgn0261014 FBgn0261353 FBgn0261381 FBgn0262511 FBgn0263740 FBgn0263755 FBgn0264816 FBgn0284250 FBgn0285962 Fbxl7
fd102C Fdx2 Fem-1 FER Fer3 Fib fj Fkbp39 Fkbp59 fl(2)d Flacc fliI Fmr1 fog for Frl frtz fs(1)h fs(1)N fs(2)ltoPP43 Fsn ft ftz Fuca FucT6
fy fz fzr g G9a Galphai Galphao Galphaq Galt GatB gbb Gbeta13F Gbeta76C Gclm GCS2alpha Gdap2 gdl gdl-ORF39 GEFmeso geko geminin Gen Gfat2 gish Git
GLaz GlcAT-S GlcT glec Gli Glut4EF Gmap Gnf1 Gnptab goe gol Gp150 Gp93 Gpat4 gprs Gr5a grh Grip84 Grip91 grn grnd gro grsm gsb Gsc
GstD11 GstT3 gt gudu Gug gukh gw Gyc76C Gyf H H15 Hacd2 halo hang hb hbn Hcf HDAC1 heix Hel25E HERC2 Herp Hers hh hid
His2Av HisRS hiw Hmgcr Hmgs HmgZ Hml Hnf4 HnRNP-K homer hpo hppy Hr39 Hrb87F hrm Hs6st Hsc70-4 Hsp68 Hsp83 hth htk htl HtrA2 Hus1-like Hydr1
Ibf1 Ibf2 Ide Idh Idh3b Ifrd1 IFT46 IFT52 Ilk Ilp4 imd Imp ImpL2 in inc Indy InR insb insc insv IntS6 IntS8 inv Inx3 Ip259
Ip6k IPIP Ir68a Irc Iswi ITP Itpr jagn jar Jarid2 Jasper JhI-21 jigr1 jp Jra jumu Jupiter jvl Kap-alpha1 kay Kdm3 Kdm4B kdn Keap1 kek4
kel kermit Khc-73 kirre klar klg Klp98A klu kmr kni knrl koi KP78a KP78b Kr Kr-h1 kri krz kst ktub kuk Kul kuz l(1)G0320 l(1)sc
l(2)34Fd l(2)dtl l(2)k09022 l(3)73Ah l(3)neo38 Lac lace Lam lama Lamp1 LanA LanB2 Lapsyn Lar Lasp lawc laza lbe lbk lds lectin-22C lectin-28C LeuRS-m lilli Lim1
lin lin-28 Liprin-alpha Lk6 LManI LManII lncRNA:bxd lncRNA:CR31044 lncRNA:CR32027 lncRNA:CR33963 lncRNA:CR33987 lncRNA:CR42657 lncRNA:CR42794 lncRNA:CR42850 lncRNA:CR42861 lncRNA:CR43130 lncRNA:CR43280 lncRNA:CR43314 lncRNA:CR43431 lncRNA:CR43650 lncRNA:CR43654 lncRNA:CR43686 lncRNA:CR43724 lncRNA:CR43765 lncRNA:CR43857
lncRNA:CR43887 lncRNA:CR43950 lncRNA:CR44032 lncRNA:CR44034 lncRNA:CR44060 lncRNA:CR44068 lncRNA:CR44103 lncRNA:CR44127 lncRNA:CR44209 lncRNA:CR44276 lncRNA:CR44299 lncRNA:CR44338 lncRNA:CR44392 lncRNA:CR44415 lncRNA:CR44440 lncRNA:CR44441 lncRNA:CR44461 lncRNA:CR44498 lncRNA:CR44503 lncRNA:CR44531 lncRNA:CR44539 lncRNA:CR44593 lncRNA:CR44594 lncRNA:CR44619 lncRNA:CR44662
lncRNA:CR44667 lncRNA:CR44713 lncRNA:CR44714 lncRNA:CR44715 lncRNA:CR44717 lncRNA:CR44719 lncRNA:CR44727 lncRNA:CR44732 lncRNA:CR44769 lncRNA:CR44773 lncRNA:CR44809 lncRNA:CR44814 lncRNA:CR44895 lncRNA:CR44917 lncRNA:CR44918 lncRNA:CR44931 lncRNA:CR44933 lncRNA:CR44938 lncRNA:CR44966 lncRNA:CR44978 lncRNA:CR44985 lncRNA:CR44994 lncRNA:CR44999 lncRNA:CR45040 lncRNA:CR45147
lncRNA:CR45153 lncRNA:CR45258 lncRNA:CR45267 lncRNA:CR45277 lncRNA:CR45297 lncRNA:CR45311 lncRNA:CR45321 lncRNA:CR45363 lncRNA:CR45433 lncRNA:CR45439 lncRNA:CR45440 lncRNA:CR45472 lncRNA:CR45533 lncRNA:CR45565 lncRNA:CR45582 lncRNA:CR45593 lncRNA:CR45608 lncRNA:CR45609 lncRNA:CR45632 lncRNA:CR45673 lncRNA:CR45693 lncRNA:CR45717 lncRNA:CR45887 lncRNA:CR45899 lncRNA:CR45900
lncRNA:CR45956 lncRNA:CR45962 lncRNA:CR45997 lncRNA:CR46084 lncRNA:CR46085 lncRNA:CR46098 lncRNA:CR46229 lncRNA:CR46257 lncRNA:CR46258 lncRNA:CR46268 lncRNA:CR46336 lncRNA:CR46337 lncRNA:iab8 lncRNA:TS2 Lnk lobo lola lov Lpin Lrch lute LysB Maf1 MAGE mahj
mam mamo Mapmodulin Mat1 Mau2 mbc MBD-like Mbs Mcm2 Mcm7 MCU Mdr49 MED10 MED19 MED21 MED25 MED26 MED7 Mef2 mEFTs mei-W68 Meics melt Meltrin Men-b
Mes2 MESR3 mfas Mfe2 mfrn MFS17 MFS3 Mgat2 mgl mib1 Mical mid mIF2 mio mip120 miple2 mir-13a mir-2501 mir-279 mir-2c mir-303 mir-34 mir-3645 mir-4949 mir-4962
mir-4974 mir-4978 mir-4981 mir-982 mira Mlc-c mms4 mmy mnb Mnn1 Mob4 Moca-cyp Mocs1 mod modSP Moe Mpc1 Mpcp2 mri Mrp4 mRpL1 mRpL11 mRpL13 mRpL34 mRpL4
mRpL47 mRpL48 mRpL53 mRpS16 mRpS21 mRpS24 mRpS6 mrt mrva msl-1 Mtap mtd MTF-1 mtgo mthl1 mthl14 mtSSB mub mud mus301 mus312 Mvd Mvk Mvl Myb
Myc myo Myo10A Myo31DF Myo61F Myo81F MYPT-75D mys N Naa40 nab NaCP60E nan nanos NaPi-III NAT1 Naxe ncd nclb ND-20 ND-49 ND-B18 ND-B8 Ndf Neb-cGP
Nedd4 nej Nelf-A Nelf-E Nemp nemy nerfin-1 NetA neur Nf-YA Nf-YC Nhe2 Nhe3 nht NijB Nipped-B NKAIN Nmda1 nod noi nolo Nop10 Nost Not1 Not3
Np Npc2b Nrt nrv2 NSD Nsf2 nsl1 Ntan1 NTPase Nubpl NUCB1 nudC nudE nuf Nuf2 Nufip Nulp1 numb Nup205 Nup35 Nup37 Nup44A Nup93-1 Nup98-96 nvy
Nxf3 nxf4 Oatp30B Oatp74D Obp51a oc Ocrl Oda Ogdh ogre Or9a Orai Orc4 orion osi otk2 ova p23 p47 P58IPK P5cr-2 pAbp Paip2 Pal1 pan
PAN3 par-1 Patronin Pc PCNA pcs PDCD-5 Pdcd4 Pde11 Pde9 pdgy Pdk1 pdm3 Pdss2 PDZ-GEF peb Pep Pepck1 pes Pex1 Pex11c Pex19 Pez Pfrx Pgant4
Pgant9 PGAP1 Pgi Pgk Pglym78 PGRP-LF Phf7 PhKgamma pho phu phyl Pi3K21B Pi3K68D pico Pif1A Pif1B pigs Pino pio Pits Pitslre Pka-C1 pkaap PKD Pldn
PlexB Plod Plp plum plx PMCA pnr pnt pnut Pof PolI polo Polr1D Polr2F Polr2H Polr2I PolrMT Pomp Pop1 Poxm ppk29 PpV prage PRAS40 prd
pre-lola-G pre-mod(mdg4)-AA pre-mod(mdg4)-N pre-mod(mdg4)-O prod pros Prosalpha5 Prosap Prosbeta1 Prosbeta5 Prp5 ps Psc PsGEF Pten pths PTP-ER Ptp4E Ptp99A Ptr Ptx1 puml pwn px pyd
pyr pzg QIL1 qsm r r2d2 Rab1 Rab14 Rab18 Rab2 Rab23 Rab26 Rab8 Rabex-5 RabGGTa Rac2 Rad23 Raf RAF2 RagC-D Rala Ran Ranbp16 RapGAP1 ras
Ras64B Ras85D RasGAP1 raskol rau Rbfox1 Rca1 Rcd-1 rdgA rdgBbeta rdx Reck RecQ5 ReepB Ref1 REG Reg-2 Regnase-1 regucalcin Remo REPTOR REPTOR-BP retn RFeSP Rh5
rho-7 Rho1 RhoBTB RhoGAP19D RhoGAP71E RhoGAP93B RhoGEF3 RhoU rib Ric rictor Rip11 Ripalpha Rlb1 Rlip Rme-8 RNASEK Rnf11 RNF220 Rnp4F RnrS ro robo1 robo2 Roc2
Rok Rop roq RPA1 RpL12 RpL13A RpL14 RpL17 RpL21 RpL22 RpL23 RpL23A RpL27A RpL28 RpL3 RpL30 RpL34b RpL35 RpL37-1 RpL37A RpL38 RpL41 RpL5 RpL7 RpL7-like
RpL7A Rpn10 Rpn9 Rpp20 RpS11 RpS14a RpS15 RpS15Aa RpS16 RpS17 RpS19a RpS21 RpS27 RpS27A RpS28a RpS28b RpS29 RpS30 RpS3A RpS4 RpS5a Rpt6 Rrp42 Rrp5 Rs1
Rsbp15 Rsf1 Rtel1 Rtnl1 Rubicon rumi run rut ry S S6k sad salm Sap-r Sap130 Sap47 Sar1 sas sba sbb Sbds sc Sc2 SCaMC scaRNA:MeU5-C46
sced Scgalpha Scm scny Scr scramb1 scrib scrt scyl SdhBL SdhC sdk sdt Sec61beta Sec8 Secp43 sei SelR Sema1b seq Serinc sesB Set Set2 Set8
Setx Sf3a1 Sf3b3 Sfmbt Sfxn2 sgll Sgt1 SH3PX1 Shmt shn shot Shrm sicily sick side-V sigmar Sik3 sim simj Sin3A Sirt1 Sirt2 Sirup siz skd
SKIP skl sktl sky slgA slim sll Slmap slmo slou slp1 slp2 slv smash SMC1 SMC2 SmD3 smg Smg5 smid smp-30 SMSr Smu1 SNCF sncRNA:641
SNF4Agamma sno snoRNA:229 snoRNA:Dek-a snoRNA:M snoRNA:Me18S-A469 snoRNA:Me18S-C1096 snoRNA:Me18S-C1831 snoRNA:Me28S-A1322 snoRNA:Me28S-A2113 snoRNA:Me28S-A774a snoRNA:Me28S-A774b snoRNA:Me28S-G2173 snoRNA:Me28S-G3081a snoRNA:Me28S-G980 snoRNA:Me28S-U2134a snoRNA:Me28S-U2134b snoRNA:Or-aca4 snoRNA:Or-CD11a snoRNA:Or-CD11b snoRNA:Or-CD11c snoRNA:Psi18S-1086 snoRNA:Psi18S-1275 snoRNA:Psi18S-301 snoRNA:Psi28S-1175a
snoRNA:Psi28S-1232 snoRNA:Psi28S-3308 snoRNA:Psi28S-3342 snoRNA:U49:66Da snoRNA:U49:66Db Snp snRNA:U4:38AB snRNA:U6:96Ac snRNP-U1-70K snRNP-U1-C SNRPG sns Snx27 Snx3 so sob Socs16D solo sowah Sox14 Sox21a Sox21b SoxN SP1173 sp3
spag Spc25 spdi SpdS Spec2 Spf30 spg spi spict spirit Spn Spn28Db Spn55B Spn88Eb spo SppL Spps spri sprt Spt-I Spt20 sqd sqh Sqor Src64B
SREBP Srg3 Srp54k Sry-delta ssp2 SsRbeta sta stan Stat92E stau stc step stet stg stil Sting Stip1 stwl stx Su(dx) Su(H) Su(var)2-HP2 Su(z)2 Sumo Sur-8
sv Svil svp Swip-1 Sxl Syx16 Syx17 Syx1A T48 Taf1 tai Tailor Tak1 Tapdelta tara Tctp Tdc1 tefu tej Ten-a Ten-m Tet tey Tfb1 TfIIA-S
TfIIB TfIIEalpha TfIIS Tgi THADA Tim17b Tim17b1 timeout tinc tio Tis11 Tk tko tkv Tl Tlk tll Tm1 Tob toc Toll-6 Toll-7 Toll-9 Tollo Top1
Top2 Top3beta tou toy TP53INP Tpc1 Tpi Tpr2 Tpst Traf4 TRAM trbd Trc8 Tre1 Trf4-1 trh Trmt112 trn tRNA:Ala-AGC-2-8 tRNA:Ala-TGC-1-1 tRNA:Arg-ACG-1-3 tRNA:Gly-GCC-1-1 tRNA:Gly-GCC-1-13 tRNA:Ile-AAT-1-3 tRNA:Ile-AAT-1-4
tRNA:Ile-AAT-1-5 tRNA:Ile-AAT-1-6 tRNA:iMet-CAT-1-3 tRNA:Leu-CAA-2-1 tRNA:Leu-CAG-1-1 tRNA:Phe-GAA-1-4 tRNA:Phe-GAA-1-5 tRNA:Pro-CGG-2-3 tRNA:Thr-AGT-1-4 tRNA:Trp-CCA-2-6 tRNA:Val-CAC-1-1 tRNA:Val-TAC-1-1 trx Try29F Tsc1 Tsp42Ed Tsp42Ee Tsp86D Tsp96F tsr tsu Ttd14 ttk TTLL12 TTLL4A
tty tud tun tutl tweek twi twin tws tzn U2af38 Uba1 Ubc6 Ube4B Ubi-p63E ubl Ubr1 Ubx Uch-L5 Ucp4B Ufd1 Ugt316A1 Uhg1 uif Ulp1 unc
Unc-115a unc-119 unc-13 unc-4 unc-5 Unc-76 Unr upd1 upd2 UQCR-11 UQCR-C1 UQCR-C2 UQCR-Q Uros1 ush usp Usp10 Usp12-46 Usp14 Usp2 Usp32 Usp47 Usp7 Vamp7 vari
vas Vav velo vg Vha16-1 Vha26 Vha36-1 Vha55 VhaAC45 vig vih vir-1 vlc vn vnd Vps13 Vps2 Vps20 vsg Vsp37A Vsx1 Vsx2 vvl wake wbl
wcy wda Wdr37 Wdr62 wg wgn wnd Wnt5 wntD wol Wsck wuho wun wun2 xit Xrp1 yellow-e3 yem Yeti yki YME1L yrt Ythdc1 ytr Z600
Zasp52 zen zen2 Zif Zip102B Zip89B Zip99C Ziz ZnT41F ZnT63C zpg Zyx
